Organism: Saccharomyces cerevisiae S288C
Source: Gene Ontology annotations
Aspect: molecular function
Evidence codes: IBA biological aspect of ancestor

Genes annotated directly (1):
- RAD9 (chromatin-binding protein RAD9): enables, IBA

GO term: histone H4K20me2 reader activity
A histone reader that recognizes a histone H4 dimethylated at lysine 20.
Identifier: GO:0140005
Parent terms: is a histone H4 reader activity
